Organism: Homo sapiens
Source: ChEA3 tissue library, pancreas
Content: genes co-expressed with the factor in samples of this tissue

Co-expressed genes (300):
FGFBP2, RASSF3, GZMH, TRAK2, C1orf115, CX3CR1, GZMB, CD52, IKZF1, GVINP1, GIMAP4, LILRA4, ZNF831, GIMAP7, STK17B, TBX21, GZMA, ARHGAP25, TRAC, CD48, THEMIS, PRF1, HBA2, FCRL6, ERG,
CD2, TRAT1, MEOX2, H4C13, FAM78A, LHX6, LCP2, SKAP1, IL16, NKG7, H2BC14, UBASH3A, MSX2P1, APBB1IP, SASH3, RP11-686D22.10, PTPN22, GIMAP5, HBA1, AC013264.1, BCL11B, GPR174, GIMAP6, GIMAP2, DOCK2,
NCF1B, CCL14, LCP1, GAB3, GYPA, CD247, FNBP1, H2AC14, PHOSPHO1, H3C11, STK10, MYO1G, C19orf38, TFEC, GNLY, TAGAP, DNASE1L3, RP11-849F2.7, STK4, GYPC, PREX2, GIMAP8, CLEC10A, FLACC1, DOCK8,
JAML, SNX20, CLECL1, RASGRP4, EVI2B, RIPOR2, H2AC8, H1-3, NCR3, GYPB, PIK3CG, CYTIP, EPB41, CCR5, IKZF3, TPO, SLAMF6, IFIT1B, FASLG, ARHGEF6, CA1, IRF4, KLRB1, H4C6, SLA,
AIF1, ABI3, AC009950.1, H2AC17, TRBV9, TBC1D31, KLRC4-KLRK1, FAM107A, TRAF3IP3, SP140, CRTAM, RCSD1, FYB1, ZEB1, LILRA1, PAGE2B, H2AC16, PLEK, GAPT, TNF, SPTA1, TMEM71, IFNG, CST7, SH2D1A,
KLF1, H2AC20, BCL2A1, MBNL3, TRGV5P, ICOS, P2RY8, ZCCHC7, GIMAP1, CLEC2B, TIFAB, FCGR3A, ICAM3, BCL6B, NFATC2, FABP4, CD244, PRKCH, LY86, GIT2, NHSL2, AKNA, ARHGAP15, PTPRCAP, HCLS1,
NCKAP1L, CD160, CD3E, PIK3R5, C17orf67, FGR, RELL1, RP11-206L10.8, RASSF2, ALAS2, LSP1, NME8, AL078584.1, BCL2, TNMD, DEFA3, TIPE2, AC079325.6, GOLGA8Q, MEF2C, TNFSF8, DCANP1, EVI2A, MNDA, FTH1P22,
ABC7-481722F1.1, ANP32B, NIN, PPP1R16B, DTHD1, GBP5, SOWAHD, PIK3CD, IL2RB, NFATC3, WAS, GNGT2, PRKCQ, FLI1, FUT7, TRGV9, GOLGA8O, ZEB2, IRF8, MOB3A, MATK, PTPRC, CD8A, ARHGAP9, TYROBP,
MORC3, CALHM6, GPR65, CASP1, ANO2, NCF2, CD28, LAIR2, CEACAM21, EOMES, TRAV26-2, PDE6G, CDYL, GMFG, SIGLEC9, SH2D4B, CYRIA, TRGC2, IGHV1-3, C1orf162, TASL, BIN2, ZNF683, RBM38, PYHIN1,
BCL2L2-PABPN1, ZNF75A, TXK, CD5L, LPL, GPSM3, TRAV13-2, FPR1, JCAD, H2BC7, TCP11L2, STAP1, TRGC1, APOBEC3G, RHOH, HBB, SYTL3, IPCEF1, STX11, TRGV8, MYO1F, DOK2, ERBIN, CD3D, BPGM,
RBL1, RBP7, ZNF366, PRKCB, ARHGAP30, L3MBTL3, TRBC1, LRRK2, TRAV9-2, NAP1L1, LYL1, PIP4K2A, MEFV, NCF1, HORMAD1, FCN1, RAB8B, NFE2, CEACAM3, EPB42, LCK, APOL3, SLCO4C1, ITK, FAM30C,
TRAV20, HEMGN, NRN1, P2RY13, CTB-133G6.1, BTNL10P, KLRK1, H2AC21, CD300E, CCDC69, LAX1, RP11-474G23.1, SH2D3C, HNRNPA3P6, SMCHD1, ARHGDIB, AC018755.18, IGKV2D-28, PAQR9, DOCK10, PREX1, ARAP2, HCK, PILRA, UTRN

Transcription factor: NR5A1 (nuclear receptor subfamily 5 group A member 1)
